Term: cerebellum (part 1 of 3)
Species: Sus scrofa
Database: TISSUES (Jensen lab), experiments channel; confidence from 1 to 5
Description: A large dorsally projecting part of the brain concerned especially with the coordination of muscles and the maintenance of bodily equilibrium, situated between the brain stem and the back of the cerebrum , and formed in humans of two lateral lobes and a median lobe.
Identifier: BTO:0000232
Parent terms: part of metencephalon
Child terms with annotated genes: hypophysis (8661)
Aspect: BrendaTissueOBO
Further genes annotated only to more specific terms: 1114

Genes annotated directly (7):
- ANKRD17 (ankyrin repeat domain 17): confidence 1, Aarhus | confidence 3, Array
- ERBB4 (erb-b2 receptor tyrosine kinase 4): confidence 0, Aarhus | confidence 3, Array
- GLI4 (GLI family zinc finger 4): confidence 1, Aarhus | confidence 0, Array; Aarhus
- GNG13 (G protein subunit gamma 13): confidence 3, Aarhus | confidence 0, Array
- NEDD8 (NEDD8 ubiquitin like modifier): confidence 3, Aarhus | confidence 0, Array
- ZNF397 (zinc finger protein 397): confidence 1, Aarhus | confidence 0, Array; Aarhus
- ZNF454 (zinc finger protein 454): confidence 1, Aarhus | confidence 0, Aarhus

Genes annotated directly: confidence 1, Aarhus | confidence 0, Array (723):
CEP57, GPR176, WRAP73, ZNF740, PDE1B, TRAF4, HHIPL2, PNPLA2, ACVRL1, C12orf65, LMBR1L, MYPOP, DDX31, ECHDC3, SYNRG, PDE12, ZSCAN12, VPS37D, POLR1E, SLC4A8, RARS1, PMS2, WDR43, PCGF3, SMG9,
NOB1, ASB8, BCAP29, WIPF3, SFTPC, ERCC4, GPR12, FTSJ1, TIMM29, RCC1L, PCYT1B, MCF2L2, SMAD7, ZFYVE27, SUN1, USP21, FAM76B, PTCD3, MRPL13, RASA3, RAD54L2, UNC5A, KPNA5, DPYSL4, SELENOO,
LONRF1, SLU7, ABHD14A, PPEF1, ZC3HC1, FHIP1B, TCHP, NPTX2, PNCK, NEURL4, GMPR, SLC39A6, ZNF335, NOC4L, LOC100516084, ISG20L2, THAP4, FXN, ATG2A, GPATCH11, ADRA2A, HINT3, STIM2, SLC35E2, TSC2,
PELP1, TMEM126B, PIM1, CEP170B, TLNRD1, PGAM2, KATNB1, CEP63, GON4L, DCAF10, UNC13B, LRRFIP2, NHLH2, CRLS1, MED7, P3H3, PEX12, SNRPA1, YEATS4, DENND2A, EMC9, ABCA3, CLMB, ALG12, MKRN2,
ZNF250, UBE2T, CBX1, PRMT7, XKR7, SRM, CCDC71, EMC8, PRKRA, RFC4, MCRS1, TBC1D10A, UBR7, PCDH1, MAGEL2, RARA, FHL2, TOR2A, IER3IP1, UBE2O, ZCRB1, CRY1, INPP1, ZNF484, ANKRD42,
ABCB6, PLAA, KHK, MAP3K14, USP28, SEMA6C, ZSCAN31, NPY1R, MED25, FAM193A, PPTC7, NT5M, GGA2, NDUFAF5, BEST1, HES6, POLR3E, IGSF9, SYT3, CREG2, CELF1, EIF3M, METTL21A, LARS2, SIPA1L2,
KCNH3, OCIAD2, NSUN2, RIMS4, FEM1C, SH2B1, RABGGTA, CABLES2, XRCC1, GMDS, AGFG2, WRAP53, ACAP3, LOC100514009, IFFO1, DNAJC18, SATB1, ASNSD1, ZNF662, RTN4IP1, LUC7L, GAA, SCAF1, KCTD13, NRXN3,
OSGEP, KCNC4, ANGEL2, SANBR, APEX2, C2orf49, DENR, GPR153, HSF1, ZNF23, MTFP1, MAP3K8, RRP1B, CHST12, MAGIX, ITFG2, LCMT2, PGBD1, CITED4, SH3BGRL2, CCM2, MTERF2, SAMTOR, MRPS35, OSGEPL1,
NSUN5, MPI, PSMD9, TMEM170B, LOC100622424, DGAT1, KMT2B, CCAR2, TMEM132C, NDUFAF4, PRMT9, TMEM25, FAM117A, UBN1, PRPF40B, E4F1, RNF121, NFIL3, UTP25, NDUFAF7, NECTIN2, TLCD1, HHIPL1, GPN1, DTX4,
ABITRAM, ZFP69B, PPL, COQ8A, PPP1R26, CIBAR1, RUBCNL, HMCES, FARP2, LOC100153094, ABHD5, UBAC2, GMPS, L3MBTL2, FBXL18, TCEAL1, ZNG1, INTS11, EIF4ENIF1, POLR1B, PYCR2, PIGQ, NDUFA6, NLE1, LRRN2,
INTS5, DEF6, NUB1, CAMKV, WDR54, PNPO, DNTTIP1, KCTD17, PHYKPL, SFSWAP, QRSL1, C1orf131, LHX1, C5orf15, KLHDC4, ABHD1, SMC5, USP47, HK3, N4BP3, GSDME, JMJD6, DOK7, PMS1, MRPL36,
SIRAL2, RFX5, ESYT1, CYB5D2, EXOSC1, BSPRY, TRNAU1AP, DPM2, FGF13, GRK4, CHAC2, NOL10, ACTR6, SMAD3, LGI2, FUOM, CBX8, SH2D3C, ADAM23, TRUB2, PLEKHA2, RAPGEFL1, GFM1, ZSWIM8, VCF1,
LRSAM1, ADCK2, THAP3, CARMIL3, CLCN1, TRIM62, RPAP1, ANKRD13B, SERTAD1, WDR45, EIF2B2, CGREF1, GLE1, GADD45G, F1SSK4_PIG, RANGRF, RBBP9, RNF40, ORC5, FN3KRP, TMEM158, ADPRS, TUBGCP6, FAM237A-2, SHARPIN,
UBOX5, PIK3R4, MINDY3, FUT1, RPUSD3, TANGO2, ADPRM, GRIK5, PPIL1, PPP6R3, FHIP2B, ZNF283, ABHD17C, URGCP, TMEM42, VSTM2B, SLC12A9, CRTAM, NSD2, MBLAC2, DPF1, EPHA8, APBA2, SNPH, DIPK2A,
COMMD3, CNNM1, CEP78, EXOSC2, SLC25A32, NOCT, PPP1R14C, GPT, CHAC1, F1ST22_PIG, PER2, FECH, OGDHL, SMARCD2, LTV1, RINT1, CNOT6, ZFAND2A, EIF2D, B3GLCT, HSPA14, HAUS7, PYM1, RNF214, NPLOC4,
MRM1, DDX21, BARHL2, TNFRSF17, MSI1, SPATA7, AMDHD2, METAP1, PBDC1, MSS51, ZNF7, MRM3, UTP18, TLK2, ARMC8, ZBTB7B, CHRNB2, SLC2A6, GTF3C1, A1BG, ABHD11, USP36, SEMA3G, LIMK1, SMIM19,
MB21D2, GGACT, KCNJ11, PDCD7, CECR2, IL18BP, PKD1, B3GALT1, ZDHHC18, ATXN7L2, STX1A, MAN2C1, RBM18, MPP2, AARS2, MOB4, FAM133B, CASP9, MEAK7, DNAJB14, FAM20C, MCM4, LIMD2, LOC100739490, GSE1,
MLXIPL, STAMBPL1, CLPTM1L, C2orf72, NCKIPSD, ZNF630, MAD2L2, MAMDC4, PIAS4, BCAS4, WDR31, PRKAB1, RTCA, SLC2A11, CTDP1, ODF2L, RNF6, INKA2, E2F6, IFT38, TRIM4, CPEB1, PPP1R3D, ZNF689, HTT,
ZNF839, TACO1, ABLIM2, POLD2, NKAP, EYA2, TAF3, PLCL2, EEF2K, C3orf18, GTPBP10, UTP6, DDX20, NELFA, ADCY6, TMEM38A, CIDEA, RPRD1A, ASL, SLC38A10, CFAP69, MYH7, PLCG1, C1H15orf61, BRPF3,
ZNF777, TREX2, DBNDD1, CLK3, THYN1, METTL25B, PEX14, AGBL5, RBM7, PIGH, LRFN1, GNB3, SLC66A1, RGP1, MRPL50, BRINP3, IFT54, PPIH, ZFTRAF1, RPS6KL1, PHF1, CLYBL, TEDC2, SETD1B, PACS1,
POP4, RHBDL1, THTPA, CD247, BLTP2, CACNB1, ZNF76, MRPS17, ATF5, C3H2orf42, WFDC3, TBC1D14, SLC35H1, LNX1, S100PBP, CMSS1, ZC3H4, BCL7A, KLHL12, KYAT1, MRS2, SMG6, ZBTB35, SIRT1, GNL3,
UBE2G2, GPKOW, DNAJC28, TAF8, MTG1, FBLL1, SLC67A2, ZNF711, RPUSD1, RMDN3, ZC3H3, RNF123, NUP35, UNC45A, NXT1, ZNF213, EVI5, ZNHIT6, RAF1, MAIP1, PGAP6, ZNF629, LRRC38, TASOR2, RPTOR,
GPR3, PCYOX1L, VPS16, DUSP4, BARHL1, PRMT8, METTL5, TMEM160, ZER1, HCN1, MIMS2, MRPS31, GPD1L, ZNF787, TMEM201, TRPC3, ZFYVE28, ETV3, MTRR, UBXN2A, UNCX, MCRIP2, PNO1, GPATCH4, TTF1,
C4H8orf33, PCGF1, THAP7, LOC110256581, SPATC1, POLR3F, POU6F2, NUDT5, SNTA1, WDR6, NALF2, ZNF467, DIS3L, DLG3, ILKAP, RHBDD3, ZNF576, UNKL, MTFMT, HEATR6, GRIK4, MAGOHB, LRFN3, PRIM1, IGFBP6,
PDZD11, DHX8, TRIM26, DSCAML1, BNIP1, ALDH16A1, ICA1, LOC100512926, MMP17, GRTP1, SLC35F6, TRNT1, CEP131, DOLK, OTX2, BLTP3B, UCP2, ANKZF1, F1RHG2_PIG, BICRA, ZNF45, DHX36, CAND2, PBX3, STARD10,
ZNF79, ZNF655, AKIRIN2, TRMT61B, SSTR2, CDPF1, FASTKD4, ZNF276, ASNS, PWP2, ANKS3, THNSL1, CYB5R4, CDH24, PNPLA4, DOLPP1, XPA, ZDHHC8, MIB2, RAI2, DDX51, NCLN, GOLT1B, CDH15, TRIM68,
ZNF687, ST6GALNAC6, DNAJC17, LYPLA2, BCKDHB, I3LND9_PIG, CDC42BPB, PIGL, STX3, AP1AR, TBC1D8, KAZN, ECD, THSD1, DAP3, RASL11A, MLST8, KTI12, TIGAR, SMC1A, EDEM2, R3HCC1L, P3H1, A0A287ANG8_PIG, TSSK3,
ACBD6, RPL27A, FBXO22, SART3, DNAJC12, TOP3B, NFRKB, MMD2, MMD, SORCS2, EEF1E1, POLR1A, SGSM3, IQCC, FAM131C, FLYWCH1, TEX14, SLC9D1, MYLIP, NDUFB11, C5orf22, TRAPPC14, TSR3, TUBGCP3, GFOD1,
SLIT3, DUSP19, PTPRJ, NEU1, NAA30, ZNF48, FAM222B, NEB, NDOR1, ZUP1, LNPEP, SLC22A6, IFT140, TMEM208, RCHY1, DLST, C12orf10, ANKS1A, ABCF2, PLPP7, RBM27, MSMB, CDC40

Genes annotated directly: confidence 0, Aarhus (1406):
CDH6 PHOSPHO1 ERMARD ALDH1A2 MCUB TTC31 TFEB HEPACAM2 NSUN6 I3LTW5_PIG CCDC191 EFEMP1 SBNO2 MOSPD2 NUP160 HCN4 TMEM204 IRAK4 C2orf76 FKRP SHC1 WDR83 NID1 TDP1 ACTR5
ETNK2 SPIN3 KATNIP IPO4 KLF4 I3LBW9_PIG ARRDC4 PAK4 CDKN2C NKG7 NOTCH4 LAMA2 SLC4A9 PAX2 PLK2 WDR97 CARD10 LIAT1 THAP2 EBF4 CCDC62 ACCS C21orf91 CYBB ZNF503
RAB29 ETV7 RACGAP1 LY6H NDC1 CCDC89 A0A287AP59_PIG MTMR14 UFSP2 GLIS3 A0A287A9U6_PIG CLMN CCDC122 ATM B3GNT5 CAPS2 ZNF569 NID2 TMEM39A COL5A3 PDLIM2 PYCARD BAIAP3 SIK1 PIH1D2
KCNJ8 ICE2 FAM184B PCDHGA6 ANTXR2 TMPRSS5 MANBA NRK SLC30A7 A0A5G2QHM0_PIG CEP162 NECAB3 ZNF526 CTNS HMBS TFPI2 MFSD8 GRIN2D NT5C1A ARHGAP27 TCIRG1 ITGAM EPB41L5 SEMA5A GAN
ANKRD2 CHST7 C11orf42 RMDN2 LOC100154423 NPNT GPR161 CBX5 SCIN CAMKMT POGLUT2 TACC3 SNX33 NXN RAB31 HSPBAP1 WHRN GTPBP8 ZNF570 DOK4 PLXNB3 CTDSPL2 GGCX F1RUF1_PIG RCAN3
SLC46A2 TMEM268 ECRG4 F2RL1 CNMD MAN2A1 CCL8 TTC28 ACSM5 C5orf34 SLC10A6 FZD3 LOC100514465 RAB3D MPPE1 POSTN ELK4 ENPP4 HAO2 CREB3L2 OSBPL7 OSBPL5 LOC100517850 LOC100520720 LOC100517803
FSD1L DCAF12L2 EML3 GLIPR2 PLXND1 CMKLR1 HGH1 GINS2 SSTR3 YJEFN3 SEPSECS GPX8 PLA2G4A F2RL2 K7GNK3_PIG CD40 TMEM107 PTPRT CD48 SPSB2 ZWILCH ZCCHC7 SLC6A13 HAP1 NHLRC2
USB1 SHPRH MATN2 PIK3AP1 MIX23 NECTIN3 SAXO6 SPACA6 NR1H3 CENPC ZNF287 LGALS3 GINS4 CFAP46 POGLUT3 RAVER2 SGPP1 ITPA NAALAD2 SAMSN1 ZBED8L TFB1M CD58 C10orf90 ADCY3
TNFRSF11A PTBP2 PHACTR2 CATSPER2 RECQL FMO5 NARS2 GTPBP4 TET2 SOCS6 QTMAN VAV2 RNF135 KCNQ5 DHX37 SMC2 CBLN2 COL14A1 EHHADH CROCC ABCD2 RORB LIPE ZNF524 ZMYND10
BTG3 LOC100525346 BTC ODAD4 LOC100521232 IRF5 FGFR4 LOC100739480 PRDM11 CCDC93 TTC27 OLFML2A PLPP6 ITGAL SLC29A3 METTL21C MYBPH STARD13 SLC27A3 SCARF1 CASP3 KANK3 TAF6L BDP1 ARHGAP24
NEXN ENTREP1 CCDC85A SMARCC1 DDX11 SIRT5 PTCD1 LDB3 ZSCAN20 GALNT18 PPCDC GHSR PROCR RBM41 DRAXIN RBM48 ZNF624 KIF7 PCTPA GTF3A PHF19 TPX2 SCLT1 KIF22 CXCL10
ZNF383 KLHL21 F1RMU4_PIG ERG ZNF333 POT1 HEY2 OVGP1 PLAUR NAGPA LUM DCAF17 SRP14 PIBF1 ADAMTS20 TRPT1 PCDH10 CATSPERQ EFNA5 CLCN5 TRPM2 EFNB2 SYDE1 SLC35E3 LACC1
CTH CCDC177 EARS2 CCL19 CENPS APTX TCF7L1 NOL6 TCTN2 P3H2 MMEL1 APOA2 DYRK2 DPH6 ADAMTSL2 DOCK10 HPSE TMEM44 FGGY B3GNT3 RNF115 FOXP1 SLC36A2 VWA8 ZIC3
COL6A2 KLB PARP11 TSC22D4 MTM1 ALKBH2 ALKBH8 MTERF1 ZNF382 TF SNAP23 BACH1 PLPPR1 DTX2 NRP1 ANKRD49 CENPT RBPMS2 MYO1B LRBA NWD1 ROM1 ANGPTL7 CHADL F1RKN1_PIG
CHD1L MIEF1 SEC24D TSGA10 PRKAA2 POC5 HBM LRRC71 RPF2 ANKRD33B PTK2B KATNBL1 SNX7 GPATCH2 PTCD2 PIK3CD SLC38A9 ZFP14 CBL EDN1 METTL23 F8 RHBDD1 SNTB2 MYLK
ZFAND4 TMEM177 EVI2B FBF1 PCDHGB1 SHLD2 AFG2A I3LFU3_PIG LOC110255283 ZNF652 MUS81 ILDR2 CHRNA6 PTPRC IFI30 LOC100738931 TOM1L1 DYRK3 SLC29A4 LRRC56 CTSH ETS1 ARMC2 GNA14 LPCAT2
ZNF879 HTR2A ASIC3 TRIM14 TRMT5 ATP7A ATG16L2 LOC100736569 DOCK5 ELF1 FANCA ATRIP TPBG SLC19A3 LAMP5 ZSCAN30 PWWP3B NOX1 AGMO CEP89 S100A4 LOC100157086 GABRB1 AGBL2 MMP11
ZNF566 MATCAP2 BHMT CDK7 OAS1 PHC3 FAAP100 NUFIP1 STYX CGN MERTK MTHFSD SLC18B1 TOR4A ACTN1 MCM8 C2 ATR PIGS RASL11B TPK1 TBC1D8B CTF1 FZD9 SLC60A2
FRMD4B ZNF791 ALDOB TIRAP RPE PKP3 HDAC1 SMURF1 ITPRIP SLC30A6 PEAR1 FGR SLC35D1 SLC18A2 SLC35A2 ANKRD16 SLC39A8 FRZB CDC42BPG I3LLG5_PIG LOC100516039 ZNF366 CDT1 GAL3ST4 KLHL23
SLC6A12 AKAP5 DPYSL3 MAB21L2 VWA5A KLF7 NOSTRIN CCDC34 NECTIN1 CHTF18 BRMS1 PKDCC TMTC3 EPHX3 ADAMTS10 VTCN1 ZNF236 PRDM5 POMT2 NCKAP1L POLA2 ZDHHC22 WNT5A LTC4S VSIG10
CABYR NINL C3H2orf81 NT5DC2 TMEM53 CPXM1 CUL7 IQGAP2 CNTLN LOC100737823 STK3 GRM7 PALB2 RAB34 HSD11B1L PI4K2B TIAM2 CCL16 CLEC11A UBIAD1 C1GALT1 SIAH2 TAX1BP3 TESK2 IL2RG
NFATC3 ZNF200 CENPU FEZ2 ENTPD5 SHQ1 ZNF135 ENPEP PPFIBP1 SHROOM2 PTER A0A5G2QIM0_PIG HYKK ATF1 ITPR2 TIPE3 SNAPC5 FBXL12 KCNH6 PACC1 SPINK2 FBXW9 CEP290 DNAH9 MAD1L1
CUTC RESF1 ABCG2A CTDNEP1 SLC66A3 RGS3 ORC2 TTC5 ARHGAP9 SYNPO2L RNF138 HHIP NIF3L1 TRIP4 SLC35G6 RBM19 CMPK2 TLX2 ERN1 C18orf54 EXOSC3 ZNF704 DDR2 INVS ATP6V0A2
C21orf62 EMILIN1 ALDH3B1 MSH3 WDR89 DYNC2I1 CYP2F1 ATP11C TRMU C4orf19 LARP1B PGM5 L3MBTL3 MARCHF4 MTAP JAG1 FAM78A CT55 RAD52 ZNF583 SREK1IP1 NIPAL2 LOC100522551 FBXO48 TTLL4
NPAS2 PDE7B PTPN6 ZBTB48 TBC1D5 TNXB LOC110257935 STN1 USP18 ARL5B CMTM6 CCM2L TAGAP FAM163B MOV10 NRDE2 SPATA24 C8orf34 MIIP AGPAT2 ZNF114 PLAG1 PSPH TEX10 HEBP2
WNT7B DAPK1 USP50 MIOS TMCO6 INSYN2A CCDC121 UBA6 ARB2A TCEANC2 ACTL6A S100A9 SLC4A7 PCK2 ZSWIM1 EFCAB11 ELFN2 HES4 MFAP5 RABEP2 EPHA4 RASAL2 BAMBI RHOJ FCGR2B
BMP2K PLA1A ZFR2 CNN1 KDM5A VMO1 CERCAM IRAK2 RNF181 KCNC2 CCDC138 A0A5G2QXZ6_PIG IFI35 EFNA3 STMN4 MOB1B FMNL1 CDH4 GUCY1A1 SLC36A4 HTRA3 RILP CFAP263 CHST11 DGKB
LOC100514515 SCARF2 KLHL6 ABCD1 MAMSTR MTFR1 CAST RASAL3 SDCCAG8 ZNF821 GIN1 RCC1 TRMT13 EMCN CDKL2 SYT17 HSPG2 SDS SLC5A3 LOC100738050 SRBD1 COBLL1 HEATR1 HAUS6 FES
NOS1 MYD88 ZNF554 DPY19L1 LAMA2-2 WDR4 SLC4A2 QTGAL NEU3 CA5B IDO1 TSTD2 IL6R DCAF4 GASK1B ARID3A DAPK2 DOK1 PPAT FAM124A XRN1 MYCT1 CCR5 MARCHF3 IQCB1
CYP26A1 MVK TRMT11 RASGRP3 S100A5 E2F5 CCDC148 MMRN2 SPAG8 MRE11 TREX1 NFATC4 CCDC86 ZNF461 AFAP1L1 ZKSCAN1-2 BMP4 CLDND2 ATP10A PIPOX KCNE4 PHF23 ROBO1 LOC110259374 WDR76
SLC25A41 PTPN13 ANO6 TMEM134 CLSTN2 LCN9 XKR8 A0A287A0S5_PIG CCDC18 ADORA2A TATDN1 RASGEF1B ELF5 CFAP97D1 VRK3 APAF1 RRP8 PIK3CG C1QTNF2 GATB SMC4 CPLANE2 AHNAK DHODH C1QTNF3
MAMDC2 SLC30A4 DBNDD2 GGT1 LOC102164547 GCDH FGG FAM229B TARS3 CYTH4 CCNF RGS20 DMAC2 SERTM1 F1SPW0_PIG TTC38 BMPER DEPP1 FOXO1 SCARA5 POC1B SLC26A2 CCL5 SRFBP1 SLC31A1
CEP57L1 AZGP1 MID2 ELP6 CA2 IRX3 BCAR3 ARID5B FLNC RNF220 EFNA1 GLI3 NME7 GRAP GSS ADGRE5 AP4B1 SLPI ACSS3 ELN PLEKHA7 TDG SLC46A3 KIF19 CDCA4
NAPSA HHATL CFAP157 NMNAT1 PARP16 POLM ARL15 SGK3 A0A5G2RCA9_PIG SERPINC1 BIN3 PRAM1 TMEM67 PDGFB ERAP1 DNAAF11 ANAPC10 NCF1 ZNF180 SPATA6 FBLN2 KANK1 FAM81A PLIN2 LMNTD1
CDHR3 TP53INP1 ASPA TPCN2 PPP1R3B FASTKD2 ABCC9 MMP16 HAUS3 PDZRN4 USH1G MAP3K5 GPR61 KLHL4 ZSCAN4 ZBTB49 NFKBID TMEM260 LOC100512181 ADORA3 C3orf67 MRPS18B NAA35 EFEMP2 TEAD1
ZNF514 CCDC39 GABRA4 ZNF346 PCDHGB5 ZC3HAV1 ERICH2 FZD4 LOC100152536 VIT PLEK CHST3 POLD1 LENG9 RBMS1 C7 OCLN HDAC10 SOX17 PGM2 DIRAS2 INPP4B C9orf135 ALKBH7 TULP3
FAM161A TYW5 OSBPL11 RNLS HPS5-2 RASSF10 FCF1 ANGEL1 NANOS1 HDHD5 RAI14 PGAP4 MRPL51 LOC100624806 IL1R1 APOF-2 NSUN4 INTS7 F1S1S3_PIG SERPINA3-2 LRCH3 PAQR9 CPAP HS3ST5 CD248
VIP METTL18 ZNF518A LOC100154179 USP32 STX17 LOC100525275 PIDD1 LOC100516085 KIAA0586 ZSWIM3 CGNL1 HKDC1 SHROOM1 GLB1L VRK1 C17orf113 RAB7B SLN IFI44L RBP4 MYL11 KBTBD8 ALG9 SEC14L5
POLR3G NGB PRELID2 SEMA3D PTBP3 LIN9 RHBDL3 LAMA4 TCAP ADGRL4 DDX39A PAFAH2 PARP3 GK5 RNF180 TCTN3 HRG HAUS5 ADGRA2 TMEM168 ARHGEF26 WWC2 GC HIC1 TSEN2
GAR1 COL12A1 ZNF510 GALK2 FAM151B PTPRCAP RGS4 TRIM65 MKX ADH1C FANCI TMEM26 DNAI1 DTD2 CEP135 TRIM21 ZNF565 CASP1 I3L6E6_PIG LOC100520491 CCDC181 PSTK MISP3 NRG1 KLHL40
METTL25 FAM187A LOC100516355 NIPAL4 THAP6 S1PR5 PLAC8 CRB1 RBBP8 PHF21B SH3PXD2A CROT DTWD1 PIKFYVE METTL16 ZNF175 RSPH3 MINDY2 GIMAP6 NRG3 ZNF396 CCDC160 SLC22A16 SLC25A13 SARS2
TJAP1 DRC8 POU2AF3 FHL5 ANKRD35 RHOV SMPD2 PDE4A CYP2J34 DNAAF2 RAD1 CACNA1C DCLRE1C KLHL41 MKS1 SLC45A3 MIPOL1 MFAP2 SRL CATSPERH OGG1 AACS PLD2 TNS1 TCF3
GPC3 CHST15 PTPRO GULP1 CCDC150 TINAGL1 IFT74 LOC100521486 TBC1D16 MRNIP MMACHC PTAR1 SLC13A4 PLK3 F2R ARHGAP45 C5orf58 PRKD2 SCML1 TMOD3 GPSM2 THSD7A DCAF12 CCNYL1 RTL5
PYROXD2 DISP3 DSN1 WARS2 MAP9 IL4I1 WDHD1 RAD51B SLC5A5 ATG10 NAPEPLD SLC8B1 NFXL1 FERMT3 WEE1 IL10RA DUSP23 LOC100739498 STUM GTF2H2C SLC49A3 USP37 CNN2 PRIM2 ASB7
ADARB2 ARID5A CYTL1 MYL3 MAN1A1 FER ODAD2 SLC7A2 EMP3 KIAA1614 GJA9 ZNF710 FAM161B METTL8 CRYGS MYO1D DDC KRT8 PTPN21 PPM1E LAMB3 GEMIN5 LOXL1 GABPB2 NAV1
TINF2 ATOH8 ADAP2 ZNF449 ZNF546 LOC100625662 PLSCR4 G2E3 LIMD1 ARL9 EGLN3 RALGAPA2 TMEM209 ENDOG SMAD2 GFM2 TEFM ZSWIM4 SYNC ALG6 PLEKHA3 ITGB4 TRIM23 REST SOAT1
KIAA1217 MCPH1 SLC1A5 TBCK SHISAL2B ARHGAP25 GEM TGM2 SIMC1 FBLIM1 LYSMD1 TMEM38B STARD4 KRR1 IGF2BP2 AKAP13 ITGA2 ZNF713 ARF3 P2RX7 APOC2 RIMBP2 LOC106510645 NEDD4 S100A3
SERPINA5 C1orf210 ADHFE1 RNF39 SIRT4 KALRN SST LYAR AMBP HOGA1 FAH LY75 SLC9A9 IFITM1 PDE8A SUV39H2 MYO19 PARD3 LRP2BP UNC93B1 C9orf85 CMTM8 NR2F2 DDIT4L ELMOD2
FKBP7 FASTKD1 FNDC3B CPT2 FBXL21 LRRC8C B4GALT1 RASGRP2 DHX58 SGCD PURG SLC30A10 ZNF2 ZNF410 TSPAN2 GLYCTK HDAC11 LOC102166678 EIF2AK2 FKBPL NFKBIZ IPPK TANC2 CHRNB3 DENND6A
CSPP1 FASTKD3 LRRK2 BCDIN3D FRMD8 HES1 MPZL2 NPM3 PTGS1 LRRC1 CA12 POLI AMER2 FRMD3 MYH8 LOC100623035 AKAP17B OGFOD2 LIG1 FRMD1 INO80D TP53 IFIT2 SIL1 PP2D1
PEAK3 METTL15 CEP97 CTSF OLFML2B SLC25A15 TAMALIN LCORL PTGR1 SEC22A PLPP2 PLAC9 UBD SOX13 SLC6A6 NLRX1 ALOX5 SASH3 CCDC81 LOC100738134 NOP9 TMEM132B ART3 KCNN1 MAP3K1
INSYN2B ATL3 EXTL1 GCFC2 RARRES1 ACP4 MDM4 TNFAIP8 KRI1 ZNF558 NUBPL KREMEN1 FLVCR2 RET CSGALNACT1 ELL2 PM20D1 F1RJS7_PIG SLC30A5 SH3BP2 F1S2L9_PIG STAT5A TRPM8 SLC38A2 ADAT1
PCDHGA4 RECK GCK IRF1 CCL2 TMC7 NUDT12 SHFL PML CDC14B TRIOBP CNIH3 SFT2D2 CDK15 DYSF NTN3 WFDC1 HUNK MYOZ1 SAAL1 IL17RB RIOK2 CENPQ NOTCH2 HK2
HEATR5A SDHAF3 FAM43A CENPP PCDH19 SLC25A24 TOX SH3PXD2B CSRNP1 CCDC159 PTPN5 IMMP2L HOOK2 ATIC TOMM34 NUCB2 SMPDL3A ZNF232 A0A287AT62_PIG BST1 MYH7B C1QTNF6 BLM TPD52L1 MPP3
LOC102166225 CCL25 EPCAM CCNB1IP1 PROM1 BRF2 F1RK65_PIG PROK1 HEMK1 PRIMPOL ZBTB16 TGFBI GHR P3H4 PLEKHN1 CYREN ST3GAL4 PDCD2L SRPK3 CACNG3 PEX7 THG1L TIE1 CRLF1 ESAM
OMD TUBE1 LOC100155738 INTU LRRTM1 RGS1 NSMAF HCLS1 GNG14 ATP10D TLR2 KIAA0754 CC2D2A SIRAL1 FLI1 NKAPL RNF125 SLC35F5 CCDC166 CLP1 SLC39A11 EDN3 SHB CALCRL LYZ
INPP5D SLC25A37 VSTM4 QTRT1 C4orf33 NRTN

Genes annotated directly: confidence 2, Aarhus | confidence 1, Array (525):
HINT1, NR1D1, RCAN1, FAM3C, DNER, UQCRFS1, USP11, AKIRIN1, TAB1, ARGLU1, APBB1, HIGD1A, TMEM130, TMEM35A, USP2, RAB3GAP1, FAM20B, REEP1, SNRNP200, TRA2A, OGT, SCRT1, ARMCX3, CDK9, TARDBP,
GBA2, BPHL, OGDH, ARL2BP, PLCXD3, ARHGAP44, CCT4, CYRIA, TNPO2, BECN1, PCSK2, CD83, TAF15, RETREG2, PEPD, PFKP, RNF149, NCOA7, WHR1, CAMK2N1, TMEM248, SLC39A7, GATC, NME1, CD99L2,
CDC42BPA, MRPL43, SRRT, TRAPPC2B, TOP2B, SENP3, NDUFS7, SPRY2, NAP1L2, KIAA0513, ZIC2, BRINP1, SYT2, TMEM127, PANX2, NPFF, UBP1, CLSTN3, SCAMP5, SLC25A12, GPRASP1, PGBD5, FAM234B, AP3B2, IGSF21,
ZNF706, MARCHF6, IDH3G, CDIP1, KCNC1, KIF21A, CTSB, TMEM185A, ANKRD46, MICU1, FBXO9, RPS6KA5, RAP1GDS1, RNASEK, CTSA, AKAP12, SPTB, NOP10, NAPA, COX6B1, PHLDA1, MCAM, KCNIP4, EDF1, WNK2,
SAMD14, ROGDI, EHD1, SMARCB1, TMEM151B, ACSL6, ATP5PO, RAB40B, ASPNAT, FNDC5, TM2D2, NEFM, NUP50, HBS1L, SPON1, BAALC, MAP1LC3A, ARG2, CRYM, RASGRF1, TXNL1, ATP6V1C1, ATCAY, IDH3B, MRPS24,
BBLN, CORO1C, PPP2R5C, GALNT11, CHMP3, ZRANB1, DLD, RANGAP1, NEFH, IMMT, DAB2IP, GRSF1, RAB1A, TSPAN13, EIF1B, ICMT, APPBP2, TUBB2B, CALY, ENHO, NRIP3, GNL1, PIP4K2C, APMAP, RUFY3,
UBE2QL1, ETFB, RBM10, SH3GLB2, PSMD8, RUNDC3A, BACE1, SSR1, PLEKHM2, ATP6AP2, CHMP4B, TOMM7, SYNJ1, MICAL2, PRRT2, COPS7A, HID1, SAP18, NOP53, NPEPPS, NDUFAB1, MSL1, SRSF2, POLG, TEX2,
MGST3, CAMSAP2, PDK2, SPG7, ARF5, TCF25, PKIB, NDUFS6, COQ9, DCAF8, TMEM259, MAZ, LONP2, RAD21, MRPL53, L1CAM, TXN2, PPME1, UBL7, RNF170, EN2, PJA1, FBXO6, SESN1, CASC3,
CAMSAP1, EHBP1, CD200, AVPI1, BCL6, NUP62, SCG5, MRPL18, TPM2, NDUFA5, FKBP4, NPTXR, PSMD1, PSMC1, ZIC4, SRPK2, RNPS1, CHST2, RPS5, GIT1, WASF1, IQSEC3, NR1D2, PIANP, MGAT3,
F1RN91_PIG, GOT1, TLE2, IQSEC1, CCT8, DNAJA4, SUCLG1, PITPNA, LRRN3, GRIA2, WSCD2, LIN7C, CXXC5, COPS8, MTCL1, MINK1, UQCRC1, ERGIC1, STK17A, TPM1, SORL1, CALCOCO1, HDAC5, DYNC1LI1, CMAS,
CCNL2, RGS7BP, GPX4, HK1, BEND6, PGM1, BTG1, LUC7L3, TCEAL4, DIPK1B, TTYH3, NEURL1, SBF1, ATP6V1H, GPRIN1, KIF1A, LRP8, AP2A1, AKT3, STARD7, A0A5G2QDW9_PIG, ACTR1B, BAIAP2, POP7, ELMO2,
IGSF8, EIF3K, FMR1, SPOP, CPLX1, SMARCA4, FAM131B, ACOT7, SRCIN1, UBFD1, SNX10, GPRASP2, COG1, CSDC2, SLC32A1, UROS, LONRF3, PRKAG2, RAB3IP, HABP4, NELFE, MTCH1, KCTD2, GRIPAP1, SRSF4,
UQCR10, ZBTB7A, AARS1, PSD, FAM135B, TERF2IP, FKBP1B, ALDH5A1, FARSB, CCT7, KCTD12, ZFAND5, STIP1, LCN2, PNMA2, SLC25A22, CADM3, SEC61A2, COPS5, LAMTOR1, RHEB, NFYC, ATP6V0D1, NELL2, TIMP4,
SYP, ZMIZ1, GPD2, NDUFA3, TMEM167B, CACNG2, SVOP, VPS4A, ENSA, JAML, KIF3C, MAN2A2, PTOV1, COX4I1, RANBP3, SMARCA1, GALNT9, TCP1, ANAPC16, THY1, CRKL, MKRN1, UBALD1, NDUFS1, ALAS1,
NAA10, ZNF428, HNRNPAB, CACNA1G, HNRNPD, NDUFA9, GRB2, CCT2, TXN, SYNDIG1, MFN2, RUSC2, PRKCG, SLC36A1, MAP1LC3B, TRIM44, ST3GAL3, IGFBP7, RPL39, CHN1, TTLL12, COPZ1, PRMT1, SYT12, HIGD2A,
SEZ6L2, BYSL, RCN2, IL16, DLGAP1, TTC9B, HMG20A, A0A287B4H3_PIG, LRP11, DTX3, CRMP1, ROMO1, LIMS2, NRG4, HYOU1, EFR3B, POMT1, TERF2, NHERF2, PPP6R2, VMA21, CCDC92, PGP, PPFIA4, DZIP1,
HCFC1R1, DIPK1A, ANKH, TSPAN9, IPO5, UBE2H, ORMDL3, MPC2, HDGFL3, CACNB3, NKIRAS1, PDCD5, ATL2, GORASP2, LOC110261043, PRKAR1B, UCHL3, GLYR1, PJA2, TRAP1, RPH3A, ARPC5L, KLF9, RNF145, TUBA8,
TUFT1, ARMH4, SUPT5H, SHANK1, PSMD12, CHPT1, MXD4, CREBZF, SUPT4H1, EPDR1, ZNF385A, PSIP1, GLO1, WDR13, ARIH2, AP1B1, GSK3A, VAMP1, PABIR2, GAP43, ARL8B, CNRIP1, BTBD1, ADCK5, IRF3,
UBE2Q1, EFTUD2, PLXDC1, MAP3K12, RTN1, BCKDK, SRSF11, CAMTA2, ATP5MC3, COX5B, DNAJA1, SLC35G2, FADS6, RPL32, RUVBL1, DVL1, DCTPP1, C5orf24, NCOR2, RGS8, LOC100736566, CITED2, CDK5R1, BGN, AP2B1,
KCNT1, NRBP1, MAPK4, NDP, LOC100513863, B4GALT6, SRSF9, DNAJC7, SYN1, GRIN2C, P4HTM, SLC25A11, TRIAP1, GPR162, SARS1, CDH2, SLC17A7, MTCL3, ACIN1, KCNJ9, SUCLA2, CCK, NR4A2, CENPV, DALRD3,
NAA60, RITA1, TRMT112, IPO9, PYURF, SYNPR, ARF6, RBFOX1, MAB21L1, DUSP26, MAPK14, SLC25A3, FBXO3, HNRNPH3, STRIP1, CZIB, SYT13, WASF3, FBXL16, JPT1, PSMD3, DCTN1, A0A5G2R693_PIG, FBXL3, DDX24

Genes annotated directly: confidence 2, Aarhus; Array (366):
A0A5G2QKX6_PIG, AAK1, ABAT, ACO2, ACTR3B, ADCY1, ADGRL1, ADNP, AIG1, AKAP11, AMPH, ANK1, ANK3, ANKS1B, ANP32A, AP1S2, AP2M1, APLP2, ARHGAP35, ARID3B, ARL6IP5, ARRB1, ATN1, ATP1A3, ATP1B1,
ATP2B3, ATP5MC1, ATP5PB, ATP6V1A, ATP6V1E1, ATP9A, ATRX, BASP1, BCLAF1, BCR, BNIP3, BRD2, BSCL2, CA11, CACNG7, CADM1, CADPS, CADPS2, CAMK2D, CAMKK2, CAP2, CBLN3, CBX3, CCNG2, CCNI,
CDIPT, CDK16, CDS2, CELF4, CHL1, CKMT1A, CLIP3, CLSTN1, CLTC, CNKSR2, CNR1, CNTN1, COPA, COPG1, COX5A, COX6A1, COX7A2L, CPEB4, CTIF, CTNNA2, CTNNB1, CTNND2, CUL1, CUL3, CYFIP2,
DDAH1, DDX6, DLG2, DNAJA2, DNAJC6, DNM1, DPM1, DPP6, DUSP5, DYNC1I1, DYNLL2, DZANK1, ECE2, EDNRB, EFR3A, EIF3L, EIF4G3, ELAVL3, ELMOD1, EPB41L1, ESD, ETV1, EWSR1, EXOC2, EXOSC7,
EYA1, FAT2, FBXL5, FEM1B, FGFR1, FH, FHL1, FLNB, FLOT1, FOXK2, FSTL5, FUBP1, FUS, FXYD6, GABBR2, GABRA1, GABRA6, GABRG2, GAD2, GANAB, GDAP1L1, GGT7, GHITM, GLG1, GNB5,
GNG2, GOT2, GPRASP3, GRAMD1B, GRIA4, GRID2, GRIK2, GRM4, GSTA4, HACD3, HLF, HNRNPA1, HNRNPL, HNRNPUL1, HSP90AB1, HUWE1, ID2, IDH3A, IDS, IGBP1, ILRUN, INA, INPP4A, INPP5A, INPP5F,
JAZF1, JPH4, KAT7, KCNC3, KCND2, KCNIP3, KCNK1, KIAA0408, KIDINS220, KIF5A, KIFAP3, KIT, KLHDC3, LARP1, LDHB, LGI1, LGI3, LINGO1, LOC100511937, LOC100624648, LRRC4, LSAMP, LY6G5B, MADD, MAGED1,
MAP1A, MAP2K4, MAPK10, MBNL2, MDH2, MECP2, MED28, MEF2A, MEF2D, MLF2, MLLT11, MMP24, MORF4L1, MTCL2, MTMR1, MTSS2, MYL12A, NACA, NAPB, NARS1, NBR1, NCAM1, NCKAP1, NCS1, NDFIP2,
NDUFA12, NDUFB8, NDUFS4, NEFL, NEGR1, NFIB, NIPSNAP1, NISCH, NMNAT2, NNAT, NOL11, NOP58, NOVA1, NPTN, NPTX1, NRXN1, NRXN2, NSF, NTM, OLA1, OLFM1, OTUD5, OXA1L, OXR1, PACSIN1,
PAFAH1B1, PAFAH1B2, PAK1, PCBP2, PCSK1N, PDHA1, PEG3, PEX19, PGRMC2, PHACTR3, PHF20L1, PHYHIP, PI4KA, PKIA, PLD3, PLEKHB2, PLPP3, PNRC1, PPIL2, PPM1A, PPM1B, PPP1CB, PPP1CC, PPP1R2, PPP2R1A,
PPP2R2C, PPP3CB, PREPL, PRKAR1A, PRKCE, PRNP, PRPF8, PRRC2A, PRRT1, PRSS55, PSME3, PTEN, RAB15, RAB2A, RAB3C, RAD23B, RANBP1, RAP1GAP2, RCAN2, RGS7, RIMS1, RMND5A, RNF103, RNF11, RNF146,
RNF4, RPS4X, RRAGA, RTL6, SCN1B, SCN2A, SCN2B, SCRN1, SEL1L3, SEPTIN3, SEPTIN5, SERPINA1, SEZ6L, SF3A1, SF3B1, SGSM1, SH3GL2, SLA2, SLC12A5, SLC22A17, SLC25A4, SLC25A5, SLC4A4, SLC6A1, SLC6A17,
SLC7A8, SLC8A1, SLC8A2, SLC9A6, SMARCA2, SNAP91, SNCA, SNRK, SNU13, SPHKAP, SPOCK2, SPTAN1, SRGAP2, SRRM2, SRSF1, STAU2, STIM1, STX16-NPEPL1, STX1B, STXBP1, SULT4A1, SYBU, SYN2, SYNGR1, TBC1D9,
TCAF1, TCF4, TIAM1, TMEM145, TMEM178A, TMOD2, TOMM20, TPI1, TRAPPC6B, TRIM9, TSC22D3, TSPAN3, TSPAN7, TSPYL1, TSPYL2, TTC3, TTC7B, TUSC3, TXNDC15, UBA1, UBASH3B, UBE2N, UCHL1, UNC13C, USP7,
UST, VAMP2, VAT1L, WAC, WDR47, WDR82, YPEL1, YPEL5, YWHAG, YWHAZ, ZBTB18, ZDHHC2, ZMAT2, ZMYND11, ZNF207, ZNF385D

Genes annotated directly: confidence 1, Aarhus (3253):
A0A287AWH9_PIG, ECE1, RSL24D1, BCOR, MACF1, TMCC1, PRR5, SPTLC1, ACSF2, COQ2, UBQLN4, REXO2, LOC100523964, MSANTD3-TMEFF1, TXNRD2, REPS1, SETD7, TM7SF2, SH3KBP1, UBE2A, GOLGA3, LEMD3, ADSS2, IMPDH1, KIF1C,
C9orf40, DCUN1D2, RFC5, CCND1, OTUD7A, PSMD10, PIM3, HAPLN1, XIAP, KAT5, FAM168A, CCDC149, THOC2, EIF2B1, EIF4E2, CD2AP, AIFM3, LOC110258620, VPS37B, IL33, LOC100513767, ATF7IP, DDO, KDM1B, ARHGAP26,
IL15RA, NT5E, USP20, LOC100627762, PRDM8, EPM2AIP1, CARMIL2, LMNB1, TMED8, BAK1, BLZF1, POLR2M, BIVM, LOC100514323, TVP23C, PHKB, TMEM43, PPP1R1A, FBXO32, SECISBP2, NANS, TCAIM, RND1, C19orf47, DDB2,
SPECC1L, ADA, DNAJC24, ARRDC3, INO80B, SLC7A7, STX5, CSTPP1, EZR, ZRSR2, MUL1, NAGK, SDR39U1, TM4SF1, AMIGO3, IKBKG, SBSPON, CFAP61, RRBP1, IMMP1L, AHCYL2, ACAD9, SCAF4, MCEE, HEXA,
ZNF496, SUCO, GCN1, SLC25A1, GNPNAT1, POLA1, PLEKHJ1, TMEM176A, EXOC1, CEP44, SYPL1, BZW2, A0A287BKK9_PIG, ZNF317, LOC397380, TCOF1, SRF, ZDHHC14, RND2, LOC100520117, TSPAN18, DHX16, CBR4, RRP36, H2BE1,
TBC1D23, AGPAT4, ETHE1, GALK1, I3LCT9_PIG, SLC25A46, TBCE, PRKD1, MAPK1IP1L, TBC1D13, CD38, ZNF22, OXNAD1, SH3BGR, AMER3, ZNF322, SQLE, SEC22B, ASXL2, ERCC8, MSN, PYROXD1, IAPP, IFT122, TWSG1,
CHP1, ZNF365, THOC6, CINP, GCLM, METTL3, B3GALNT1, PTPRK, SYCP3, WDR3, THOP1, NDRG4, HAUS8, TNIK, CPNE1, ANGPTL2, MTUS1, WDR74, ARHGAP5, TPR, DYM, PRRC1, RPP25, DDX46, GLT1D1,
GNS, SIRT6, HIKESHI, TEX261, DYNLT3, PALS1, KCTD7, MYO1C, RBKS, NXPE3, EGFL7, SCAMP4, RAB8A, ZNHIT2, CYB561A3, NEK7, SPINT2, DHCR7, LHFPL2, HGSNAT, CCNY, CNKSR3, STAC2, TLN1, ZNF598,
SNX9, KIZ, ATE1, FOLH1B, PIM2, ZCCHC8, RSU1, MARCHF8, THUMPD1, TJP2, KDM3B, ZEB2, GOLGA5, TBKBP1, DNMT3A, IFT172, RNF25, IFT46, F1SF34_PIG, BBS2, ANXA11, KRAS, ANKIB1, PGGT1B, MMP2,
LRRC42, ANXA7, MCM3AP, ANKRD40, CCAR1, APPL2, MATK, CAMK1, TGFBR2, SUGT1, YAP1, LYN, IGFBP5, NUDT18, NXPH1, LACTB, A2M, NUDT2, GPAM, GSTO1, RP2, TBC1D1, UNC50, TMEM161B, EFL1,
PPP4R1, UBAP2, C2H11orf98, DDX54, LOC106506400, FOXK1, RASD1, TRAFD1, SPOUT1, ZNF789, GPD1, PCSK6, CXorf56, CCDC9B, PAXIP1, VEGFA, TCN2, PICK1, EPHB1, EFCC1, DHRS7, SIGMAR1, ELOA, MMAB, GNPDA1,
DACT3, OPHN1, ACKR3, STAT3, TAF1B, ZFP62, LSM11, GRM5, TAGLN2, HIPK2, TMLHE, CEP43, ITSN2, LRATD2, NUDT16L1, PDLIM4, EFNA2, FOXRED1, GPCPD1, MYL6, RFLNB, DUSP10, SNX17, SERTAD3, PHYHD1,
BHLHE41, METTL13, SYVN1, AQR, HDAC3, SPTLC2, IAH1, AXIN1, OGFOD3, IFT81, FCHO2, SLA-DRB1, FLRT1, IFIT1, DUSP14, A0A287BS73_PIG, AQP11, TMEM87A, SUMF1, AXIN2, FBXL20, MYO9B, DDX49, MRAS, SRGN,
ANXA4, RABEPK, NFYB, LOC100516891, BLOC1S5, SMAD5, PHKG1, PKMYT1, SGMS1, CDK11, PAK2, DDX52, LZTR1, CGRRF1, DMP1, FADS1, C8orf37, TMEM170A, ENO3, CHSY1, MED31, POLK, CCDC22, IL27RA, ITGB5,
ANKRA2, RFESD, TAOK1, DMXL1, NCALD, COLGALT2, DPCD, VAT1, PIK3CA, KSR1, GOSR2, CDC23, FSCN1, GADL1, C17H20orf202, LOC100526209, NPHP1, PHACTR4, LIAS, DCLK2, UPRT, UBR5, POLR3B, CEP83, ZNF622,
GLIPR1, TEPSIN, ZMPSTE24, TCEANC, GORASP1, SRPRB, ABCD3, RILPL2, TGFB1, RRAS, GPATCH3, C2CD2, LTBP3, LTBR, POMC, KCNJ4, OCEL1, ATOSB, LRP6, TMEM278, PRR5L, ABI1, VSTM5, GALC, WBP1L,
CRELD2, AIFM1, COPB1, SCO1, LOC100626988, PES1, WDFY1, NEMF, CCNK, CSAD, CDK10, BABAM2, I3LQ36_PIG, ERI3, TRMT1, RPS6KA4, LOC100620532, WNK1, ZNF395, CTSZ, ALG5, FCGR1A, SEC24A, DLG5, GPR137B,
KLHDC8B, P2RY1, CHPF, POP5, TTL, INTS13, SENP6, GTF2H1, ISOC2, DRAM2, RABGAP1, CP, CCDC82, TXNDC9, SCRN3, PBX1, JAKMIP3, EBP, ZNF182, WDR18, JAKMIP2, ERF, CLPX, AGPAT5, FABP5,
SPINDOC, MOCS3, USP38, EPS8L2, GSDMD, SLC39A1, PHF21A, DEPTOR, PNKP, CRISPLD2, TMEM125, CHKA, WDR41, TGS1, BMPR1A, TBC1D7, LOC100157391, AGA, NYAP1, ACAD10, CRABP1, EXOSC6, MYO10, C5orf51, DPAGT1,
GABRA2, RHOU, TTLL3, ANKRD12, CCSAP, PATL1, GATM, PLXNB1, MTDH, CAMK1G, NME6, MCCC2, TSTD1, B3GALT6, DOHH, MYNN, CYLD, LOC100622780, NAGLU, A0A287BAP6_PIG, COPG2, ADAM17, PRRC2C, NOM1, COMMD8,
SEC22C, JAM3, FNBP4, LOC100513362, MMP14, TEX264, GNB1L, RIOK3, PEX16, SIPA1, SHISA5, SLC25A25, DDX59, MEGF8, U2SURP, HSDL2, IRF6, ENOX1, DEDD2, KAT8, CCNL1, SMOX, MICU2, OTULINL, CRIM1,
ANKRD54, CH25H, C1D, TMA16, PEX13, RHOBTB3, MARCHF5, LTA4H, PITPNB, KCTD11, ASAH1, CC2D1A, VCAN, MTA2, PAQR4, MCCC1, LOC100522401, GGPS1, GGCT, ME2, SGK2, YIPF1, NBEA, IFT25, ARMH3,
SPA17, LYSMD3, ZNF24, JMJD4, LRRC59, TMEM176B, ACOT4, MRPL17, TSPAN17, ATG4A, TPP1, PHOSPHO2, PPM1D, UBXN8, MASP2, SMIM11, ALG11, ARHGEF37, PECR, TNC, COL4A1, B9D2, NPAT, ZSWIM9, CCDC186,
MRTO4, SAMHD1, PPIL3, SLCO2B1, XPOT, TBC1D9B, BMAL1, WDR33, FBLN1, GLRA2, ITIH5, CDK19, AKR1B1, WDR48, EBAG9, DHX38, B4GALT7, PSEN1, RAD17, MAP1S, APC, HLCS, SPIRE2, VPS26C, GALNT10,
CFB, NIPBL, UBA7, SLC52A3, ZDHHC5, LOC100738822, PGLS, SAFB2, LOC100524144, ZNF106, FAM91A1, IL6ST, MGAT1, LRRCC1, INTS10, CLN6, MIER2, LOC100156657, CALB2, CHRAC1, THBD, FAM3A, ZFPL1, PRPSAP2, CDYL,
KDSR, SLC39A4, TSN, LIN37, SLC50A1, SLA-DQB1, TIMM10B, FA2H, PPP1R12A, AGFG1, NTS, CYTH1, CUL9, PLCH2, ALG3, MTX1, EDEM3, FBXO2, SAV1, NOP14, CASTOR2, CARNMT1, KLHL20, CTHRC1, TIAL1,
ALDH6A1, CASD1, B4GALT5, KDM4B, CASP6, RAB30, S100A11, SUPT20H, ZC4H2, ZBTB1, GGTA1, HIBCH, ARL10, ACACA, GPBP1L1, ARMC6, VWF, ITGA6, NEK1, CENPK, RANBP9, MAPK9, ACAD11, NPC1, ANKRD28,
SGCA, SYMPK, TOR1A, VMP1, ZC3H14, SPIRE1, MOGS, CHCHD1, ACSS2, NOP56, GMNN, TRPM7, SH2B3, DENND10, HEXIM2, LRRC58, TNNC2, TWNK, RNF14, NUTF2, MRPS9, PATZ1, F1STV2_PIG, SSBP1, DDX56
